regulation of hemopoiesis
Drosophila melanogaster, Gene Ontology annotations

Any process that modulates the frequency, rate or extent of hemopoiesis.

Identifier: GO:1903706
Synonyms: regulation of blood cell biosynthesis; regulation of blood cell formation; regulation of haemopoiesis; regulation of hematopoiesis
Parent terms: is a regulation of immune system process; is a regulation of cell development; is a regulation of multicellular organismal development
Regulates: regulates hemopoiesis
Child terms with annotated genes: regulation of lamellocyte differentiation (11); regulation of myeloid cell differentiation (1)
Aspect: biological process
Evidence codes: ISS sequence or structural similarity

Genes annotated directly (1):
- Atg7 (Autophagy-related 7): involved in, ISS

Further genes annotated to more specific terms (12):
- Ser (Serrate)
- Pten (Phosphatase and tensin homolog)
- kn (knot)
- CG6153 (uncharacterized protein)
- cher (cheerio)
- lwr (lesswright)
- Pi3K92E (Phosphatidylinositol 3-kinase 92E)
- N (Notch)
- heix (heixuedian)
- He (Hemese)
- neur (neuralized)
- CSN5 (COP9 signalosome subunit 5)
